Organism: Mus musculus
Source: Alliance of Genome Resources disease annotations
Evidence codes: IEA electronic annotation; TAS traceable author statement

Associated genes (4):
- Ext1 (exostosin glycosyltransferase 1): implicated, TAS (Ext1<tm1Vcs>) PMID:20080592; TAS (Ext1<tm1.1Vcs>) PMID:20080592; TAS (Ext1<tm1Yama>) PMID:20534475; 2 more | implicated via orthology, IEA based on EXT1 (Hsa), rib-1 (Cel)
- Ext2 (exostosin glycosyltransferase 2): implicated, TAS (Ext2<tm1Werb>) PMID:16236767 | implicated via orthology, IEA based on ext2 (Dre)
- Extl1 (exostosin-like glycosyltransferase 1): implicated via orthology, IEA based on rib-1 (Cel)
- Extl3 (exostosin-like glycosyltransferase 3): implicated via orthology, IEA based on rib-2 (Cel)

Further genes annotated to more specific terms (2):
Pth1r, Ptpn11

Disease: hereditary multiple exostoses
An exostosis that has material basis in a mutation on the genes EXT1, EXT2 and EXT3 which results in multiple bony spurs throughout a child's growth.
Identifier: DOID:206
Synonyms: Bessel-Hagen disease; diaphyseal aclasis; Familial Exostoses; Familial Exostosis; Hereditary Deforming Chondrodysplasia; Hereditary Deforming Chondrodysplasias
Parent terms: is a autosomal dominant disease; is a exostosis; is a Osteochondromatosis; is a Hereditary Neoplastic Syndromes
Child terms with annotated genes: chondrodysplasia Blomstrand type (1); metachondromatosis (1)
